GO term: mesenchymal to epithelial transition involved in metanephros morphogenesis
Species: Rattus norvegicus
Database: Gene Ontology annotations
Description: A transition where a mesenchymal cell establishes apical/basolateral polarity,forms intercellular adhesive junctions, synthesizes basement membrane components and becomes an epithelial cell that will contribute to the shaping of the metanephros.
Identifier: GO:0003337
Parent terms: is a epithelial cell differentiation involved in kidney development; is a mesenchymal to epithelial transition; part of metanephric renal vesicle morphogenesis
Child terms with annotated genes: mesenchymal to epithelial transition involved in metanephric renal vesicle formation (1)
Aspect: biological process
Evidence codes: IDA direct assay; IEA electronic annotation; ISO sequence orthology

Genes annotated directly (2):
- Gdnf (glial cell derived neurotrophic factor): involved in, IDA PMID:17522159; IEA; ISO
- Sall1 (spalt-like transcription factor 1): involved in, IEA; ISO

Genes annotated directly: involved in, ISO (4):
- Pax8 (paired box 8)
- Pax2 (paired box 2)
- Grem1 (gremlin 1, DAN family BMP antagonist)
- Six2 (SIX homeobox 2)

Further genes annotated to more specific terms (1):
Smo
